microRNA set: ubiquitin protein ligase binding
Species: Mus musculus
Database: miEAA, miRPathDB GO Molecular function mature

microRNAs (6):
mmu-miR-466b-5p, mmu-miR-127-3p, mmu-miR-466o-5p, mmu-miR-582-3p, mmu-miR-1306-5p, mmu-miR-466c-5p
